GMP synthase activity
Aspergillus nidulans FGSC A4, Gene Ontology annotations

Catalysis of the reaction: ATP + XMP + NH4+ = AMP + diphosphate + GMP + 2H+.

Identifier: GO:0003921
Parent terms: is a ligase activity, forming carbon-nitrogen bonds; part of GMP synthase (glutamine-hydrolyzing) activity
Aspect: molecular function
Evidence codes: IBA biological aspect of ancestor; IEA electronic annotation

Genes annotated directly (1):
- gua1 (GMP synthase (glutamine-hydrolyzing)): enables, IBA; IEA
